Organism: Arabidopsis thaliana
Source: Gene Ontology annotations
Aspect: molecular function
Evidence codes: IBA biological aspect of ancestor; IDA direct assay; IEA electronic annotation; IPI physical interaction; ISS sequence or structural similarity

Genes annotated directly (213):
- PEX19-1: enables, IPI with PEX19-1 PMID:16923726
- BIM1: enables, IPI with BIM1 PMID:32612234
- TPL: enables, IPI with TPL PMID:20360743; IPI with TPL PMID:21798944; IPI with TPL PMID:34075876
- UVR8: enables, IPI with UVR8 PMID:22388820
- GIP1: enables, IPI with GIP1 PMID:25387999
- KAT1: enables, IPI with KAT1 PMID:11042178; IPI with KAT1 PMID:15299147; IPI with KAT1 PMID:17085433; IPI with KAT1 PMID:32461693; 1 more
- ERS2: enables, IPI with ERS2 (occurs in membrane) PMID:18577522; IPI with ERS2 (occurs in membrane) PMID:22737156
- SHY2: enables, IPI with SHY2 PMID:21734647; IPI with SHY2 PMID:32612234
- ETR1: enables, IPI with ETR1 PMID:18384742; IPI with ETR1 PMID:18577522
- TTL: enables, IPI with TTL PMID:21798944; IPI with TTL PMID:32612234
- RHL2: enables, IPI with RHL2 PMID:16339310; IPI with RHL2 PMID:21798944; IPI with RHL2 PMID:26917763
- NADK3: enables, IPI with NADK3 PMID:32612234
- IAA13 (auxin-induced protein 13): enables, IPI with IAA13 PMID:14729917; IPI with IAA13 PMID:32612234
- RPS5 (Disease resistance protein (CC-NBS-LRR class) family): enables, IPI with RPS5 PMID:17277084
- COP1 (Transducin/WD40 repeat-like superfamily protein): enables, IPI with COP1 PMID:17551013; IPI with COP1 PMID:18812498; IPI with COP1 PMID:9755158; IEA
- PEX11D: enables, IDA PMID:20179140; IEA
- Erv1: enables, IPI with Erv1 PMID:14996837; IPI with Erv1 PMID:16893552
- TOE2: enables, IPI with TOE2 PMID:32612234
- AT5G10290 (leucine-rich repeat transmembrane protein kinase family protein): enables, IPI with AT5G10290 PMID:29320478
- RPK1: enables, IPI with RPK1 PMID:29320478
- IAA28: enables, IPI with IAA28 PMID:21245844; IPI with IAA28 PMID:32612234
- LIL3:2: enables, IPI with LIL3:2 PMID:26320415
- SERK1: enables, IPI with SERK1 (occurs in plasma membrane) PMID:11397085; IPI with SERK1 (occurs in plasma membrane) PMID:16621602; IPI with SERK1 (occurs in plasma membrane) PMID:29320478
- ACS7: enables, IPI with ACS7 PMID:14983000
- DRP3A: enables, IPI with DRP3A PMID:19144001; IPI with DRP3A PMID:20231465
- AN: enables, IPI with AN PMID:11889033; IPI with AN PMID:17972097; IPI with AN PMID:21798944
- bZIP16: enables, IPI with bZIP16 PMID:18315949
- NAP1;3: enables, IPI with NAP1;3 PMID:19228338; IPI with NAP1;3 PMID:19825649
- SCL30: enables, IPI with SCL30 PMID:18674533; IPI with SCL30 PMID:21798944
- CESA4: enables, IPI with CESA4 PMID:19258017; IPI with CESA4 PMID:32612234
- RRS1: enables, IPI with RRS1 PMID:24744375
- SPA3: enables, IPI with SPA3 PMID:18812498; IEA
- GAMMA CA2: enables, IPI with GAMMA CA2 PMID:15821992; IPI with GAMMA CA2 PMID:19808034
- JAZ3: enables, IPI with JAZ3 (occurs in nucleus) PMID:19151223; IPI with JAZ3 (occurs in nucleus) PMID:19309455; IPI with JAZ3 (occurs in nucleus) PMID:32612234
- SPA1: enables, IPI with SPA1 (occurs in nucleus) PMID:18812498; IEA
- CERK1: enables, IPI with CERK1 PMID:22654057
- AT3G08530 (Clathrin, heavy chain): enables, IPI with AT3G08530 PMID:21187379; IPI with AT3G08530 PMID:21798944
- URH1: enables, IDA PMID:30787180
- CLC2: enables, IPI with CLC2 PMID:21187379
- AT5G04080 (cysteine-rich TM module stress tolerance protein): enables, IDA PMID:29272523
- SPA4: enables, IPI with SPA4 PMID:18812498; IEA
- HUB1: enables, IPI with HUB1 (occurs in nucleus) PMID:18849490; IPI with HUB1 (occurs in nucleus) PMID:32612234
- MC4: enables, IPI with MC4 PMID:21209078
- DUT1: enables, IPI with DUT1 PMID:17565183
- IAMT1: enables, IPI with IAMT1 PMID:18162595
- TK1b: enables, IPI with TK1b PMID:23351158; IEA
- FTSZ2-2 (Tubulin/FtsZ family protein): enables, IPI with FTSZ2-2 (occurs in chloroplast) PMID:16146521; IPI with FTSZ2-2 (occurs in chloroplast) PMID:21798944; IEA
- bZIP68: enables, IPI with bZIP68 PMID:18315949
- DEG1: enables, IPI with DEG1 PMID:21532594
- AT3G57420: enables, IPI with AT2G41770 PMID:27277162
- ACS6: enables, IPI with ACS6 PMID:14983000
- AT2G41770: enables, IPI with AT2G41770 PMID:27277162
- PEX11B: enables, IDA PMID:20179140; IEA
- RPS4: enables, IPI with RPS4 PMID:24744375
- AT1G69990: enables, IPI with AT1G69990 PMID:29320478
- TFL2: enables, IPI with TFL2 PMID:32612234
- CLA1: enables, IPI with CLA1 PMID:21798944; IPI with CLA1 PMID:32612234; IEA
- JAZ1: enables, IPI with JAZ1 PMID:19309455; IPI with JAZ1 PMID:21798944; IPI with JAZ1 PMID:32612234
- BAK1: enables, IPI with BAK1 PMID:20018686; IPI with BAK1 PMID:29320478
- BRX: enables, IPI with BRX PMID:16514016
- BIR1: enables, IPI with BIR1 PMID:29320478
- FER1: enables, IPI with FER1 PMID:32612234
- PHYA: enables, IPI with PHYA PMID:10348744; IPI with PHYA PMID:15273290; IPI with PHYA PMID:19286967; IEA
- RR14: enables, IPI with RR14 PMID:16965536
- ZIM: enables, IPI with ZIM PMID:32612234
- BGLU18: enables, IPI with AT1G54200 PMID:16990135
- SCL33 (SC35-like splicing factor 33): enables, IPI with SCL33 PMID:10593939; IPI with SCL33 PMID:18674533
- APK: enables, IPI with APK PMID:22184237
- CDC48: enables, IPI with CDC48 PMID:15592873; IPI with CDC48 PMID:16621602; IPI with CDC48 PMID:17693538; IDA PMID:30792274
- AT2G18220: enables, IDA PMID:30338215
- AT5G06580: enables, IPI with AT5G06580 PMID:19586914
- ATA1: enables, IPI with ATA1 PMID:21798944; IPI with ATA1 PMID:32612234
- MP: enables, IPI with MP PMID:14729917; IPI with MP PMID:21734647; IPI with MP PMID:22096563; IPI with MP PMID:24485461
- PGR5-LIKE A: enables, IPI with PGR5-LIKE A PMID:23290914
- RKL1: enables, IPI with RKL1 PMID:29320478
- WNK8: enables, IPI with WNK8 PMID:16427632
- ROPGEF8: enables, IPI with ROPGEF8 PMID:17218277
- IAA20: enables, IPI with IAA20 PMID:32612234
- OBE2: enables, IPI with OBE2 PMID:19392692
- TPC1: enables, IPI with TPC1 PMID:26689363; IPI with TPC1 PMID:26961658
- ERL2 (ERECTA-like 2): enables, IPI with ERL2 PMID:29320478
- SARK: enables, IPI with SARK PMID:29320478
- ABA2 (NAD(P)-binding Rossmann-fold superfamily protein): enables, IPI with ABA2 PMID:21798944; IPI with ABA2 PMID:32612234
- GT-1: enables, IPI with GT-1 PMID:7866025
- PSY1R: enables, IPI with PSY1R PMID:29320478
- TK1a: enables, IPI with TK1a PMID:21798944; IPI with TK1a PMID:23351158; IEA
- CRF2: enables, IPI with CRF2 PMID:21705390
- VEL1: enables, IDA PMID:17114575
- ZML1: enables, IPI with ZML1 PMID:21798944; IPI with ZML1 PMID:32612234
- NAP1;2: enables, IPI with NAP1;2 PMID:19228338
- CAO: enables, IPI with CAO PMID:10480939; IPI with CAO PMID:11306572; IPI with CAO PMID:20424608
- MVD1: enables, IPI with MVD1 PMID:10344201
- SPT: enables, IPI with SPT PMID:32612234
- BRI1: enables, IPI with BRI1 PMID:15935775; IPI with BRI1 PMID:16473966; IPI with BRI1 PMID:22184234
- AXS2: enables, IDA PMID:32662159
- SUVR1: enables, IPI with SUVR1 PMID:25420628
- GAPA: enables, IDA PMID:16258009; IDA PMID:17947231
- MTK: enables, IPI with MTK PMID:17961230
- NAP1;1: enables, IPI with NAP1;1 PMID:19228338; IPI with NAP1;1 PMID:21798944; IPI with NAP1;1 PMID:32612234
- RSZ21: enables, IPI with RSZ21 PMID:32612234
- AT1G35560: enables, IPI with AT1G35560 PMID:32612234
- IOS1: enables, IPI with IOS1 PMID:29320478
- IAA31: enables, IPI with IAA31 PMID:21734647; IPI with IAA31 PMID:32612234
- AXR3: enables, IPI with AXR3 PMID:21734647; IPI with AXR3 PMID:32612234
- TOP6B (topoisomerase 6 subunit B): enables, IPI with TOP6B PMID:16339310; IEA
- FLS2: enables, IPI with FLS2 PMID:29320478
- FTSZ1-1: enables, IPI with FTSZ1-1 (occurs in chloroplast) PMID:16146521
- AT3G62220: enables, IDA (occurs in cytoplasm) PMID:35388459
- ACS8: enables, IPI with ACS8 PMID:14983000
- FIP1[V]: enables, IPI with FIP1[V] PMID:16282318
- DELTA-TIP: enables, IPI with UniProtKB:Q41951 PMID:27028365
- COS1: enables, IPI with COS1 PMID:32612234
- PHYD: enables, IPI with PHYD PMID:15273290; IPI with PHYD PMID:19286967; IEA
- BZO2H3: enables, IPI with BZO2H3 (occurs in nucleus) PMID:16709202; IPI with BZO2H3 (occurs in nucleus) PMID:19033529
- ESP: enables, IDA PMID:27498030
- NIA2: enables, IPI with NIA2 PMID:32612234
- CYP98A3: enables, IPI with CYP98A3 PMID:23175744
- ARF18: enables, IPI with ARF18 PMID:22096563; IPI with ARF18 PMID:32612234
- ACS4: enables, IPI with ACS4 PMID:14983000
- PIL5: enables, IPI with PIL5 PMID:21928113
- IAA19 (indole-3-acetic acid inducible 19): enables, IPI with IAA19 PMID:14729917; IPI with IAA19 PMID:32612234
- AT2G32210: enables, IDA PMID:29272523
- PHOT2: enables, IPI with PHOT2 PMID:18585389; IPI with PHOT2 PMID:19166850; IEA
- GN: enables, IPI with GN PMID:10715321; IPI with GN PMID:18203920
- AT1G64210: enables, IPI with AT1G64210 PMID:29320478
- PYL2: enables, IPI with PYL2 PMID:19893533; IPI with PYL2 PMID:22579247
- PAP2: enables, IPI with PAP2 PMID:21734647; IPI with PAP2 PMID:32612234; IPI with PAP2 PMID:36088536
- AT5G01380: enables, IPI with AT5G01380 PMID:15044016
- PAP1: enables, IPI with PAP1 PMID:32612234
- NPR3: enables, IPI with NPR3 PMID:22699612; IPI with NPR3 PMID:32612234
- TPLATE: enables, IPI with TPLATE PMID:21187379
- NIK1: enables, IPI with NIK1 PMID:29320478
- ARF1: enables, IPI with ARF1 PMID:22096563; IPI with ARF1 PMID:24485461
- AT5G16220: enables, IDA PMID:24173806
- SUB: enables, IPI with SUB PMID:29320478
- MIND: enables, IPI with MIND (occurs in chloroplast) PMID:16014621; IPI with MIND (occurs in chloroplast) PMID:16146521
- COL1: enables, IPI with COL1 PMID:18812498
- BRK1: enables, IPI with BRK1 PMID:17267444; IDA PMID:18560548; IPI with BRK1 PMID:21798944; IEA
- OBF5 (OCS-element binding factor 5): enables, IPI with OBF5 PMID:17098811; IPI with OBF5 PMID:21798944
- PEX11C: enables, IDA PMID:20179140; IEA
- IAA2: enables, IPI with IAA2 PMID:21734647; IPI with IAA2 PMID:32612234; IPI with IAA2 PMID:9342315
- IAA6: enables, IPI with IAA6 PMID:14729917; IPI with IAA6 PMID:32612234
- LIL3:1: enables, IPI with LIL3:1 PMID:26320415
- PIN1: enables, IDA PMID:35917925
- CYN: enables, IPI with CYN PMID:21494323
- SRF2: enables, IPI with SRF2 PMID:29320478
- DIR6: enables, IPI with DIR6 PMID:22443713
- VND7: enables, IPI with VND7 PMID:18445131
- AT4G22120: enables, IPI with AT4G22120 PMID:30382939; IPI with AT4G22120 PMID:30498218
- PYL1: enables, IPI with PYL1 PMID:19898420; IPI with PYL1 PMID:21847091
- PDS1: enables, IPI with PDS1 PMID:15084729; IPI with PDS1 PMID:15301540
- PTI1-4: enables, IDA (occurs in cytoplasm) PMID:35388459
- SS3: enables, IPI with SS3 PMID:19968859
- AT5G41580: enables, IDA PMID:27113777
- BIN2: enables, IPI with BIN2 PMID:18599455; IPI with BIN2 PMID:22307275; IPI with BIN2 PMID:22466366; IPI with BIN2 PMID:23169658; 1 more
- PFA-DSP2: enables, IPI with UniProtKB:Q84MD6 PMID:32612234
- PRK6: enables, IPI with PRK6 PMID:26961657
- AS1: enables, IPI with AS1 PMID:32612234; IPI with AS1 PMID:36088536
- CRY2: enables, IPI with CRY2 PMID:15805487; IPI with CRY2 PMID:17438275
- ATAUX2-11 (AUX/IAA transcriptional regulator family protein): enables, IPI with ATAUX2-11 PMID:21734647; IPI with ATAUX2-11 PMID:32612234
- SIRB: enables, IPI with SIRB PMID:22414210
- PIF3: enables, IPI with PIF3 PMID:10995393; IPI with PIF3 PMID:12897250; IPI with PIF3 PMID:21928113
- AXS1: enables, IDA PMID:32662159
- SEF: enables, IPI with SEF PMID:17470967
- BIM2: enables, IPI with BIM2 PMID:21798944; IPI with BIM2 PMID:32612234
- PEX11A: enables, IDA PMID:20179140; IEA
- CRY1: enables, IPI with CRY1 PMID:15805487
- MYA1: enables, IPI with MYA1 (occurs in peroxisome) PMID:18429938
- NPR4: enables, IPI with NPR4 PMID:22699612
- TDX: enables, IPI with TDX PMID:19293385
- ZML2: enables, IPI with ZML2 PMID:32612234
- IAA16: enables, IPI with IAA16 PMID:21734647; IPI with IAA16 PMID:32612234
- OBE1: enables, IPI with OBE1 PMID:19392692
- PIN3: enables, IDA PMID:35917926
- GEX1: enables, IDA PMID:21831199
- PLA2A: enables, IPI with PLA2A PMID:21798944; IPI with PLA2A PMID:32612234
- PHOT1: enables, IPI with PHOT1 PMID:18585389; IPI with PHOT1 PMID:19166850; IPI with PHOT1 PMID:22001205; IEA
- IAA1: enables, IPI with IAA1 PMID:14729917; IPI with IAA1 PMID:21734647; IPI with IAA1 PMID:21798944; IPI with IAA1 PMID:32612234; 1 more
- OASC: enables, IPI with OASC PMID:11168407; IPI with OASC PMID:22325778
- HYL1: enables, IPI with HYL1 PMID:15821876; IPI with HYL1 PMID:20462493
- BAM1: enables, IPI with BAM1 PMID:29320478
- HK2: enables, IPI with HK2 PMID:16965536
- PYR1: enables, IPI with PYR1 PMID:19898494; IPI with PYR1 PMID:21847091
- WRKY18: enables, IPI with WRKY18 PMID:16603654; IPI with WRKY18 PMID:21798944
- PEX11E: enables, IDA PMID:20179140; IEA
- TOR: enables, IPI with TOR PMID:21266656
- IAA12: enables, IPI with IAA12 PMID:12101120; IPI with IAA12 PMID:21734647; IPI with IAA12 PMID:32612234
- TIFY10B: enables, IPI with TIFY10B PMID:32612234
- UBA1A: enables, IPI with UBA1A PMID:12024044; IPI with UBA1A PMID:32612234
- TSL: enables, IPI with TSL PMID:9038200
- WRKY60 (WRKY DNA-binding protein 60): enables, IPI with WRKY60 PMID:16603654; IPI with WRKY60 PMID:21798944; IPI with WRKY60 PMID:32612234
- AT5G56040: enables, IPI with AT5G56040 PMID:29320478
- KNAT1: enables, IPI with KNAT1 PMID:32612234; IPI with KNAT1 PMID:36088536
- MOM: enables, IDA PMID:22346760; IDA PMID:27113777
- AT1G26090: enables, IDA PMID:37100288
- SERK5 (somatic embryogenesis receptor-like kinase 5): enables, IPI with SERK5 PMID:29320478
- BCS1: enables, IPI with BCS1 PMID:25227923
- BPM3: enables, IPI with BPM3 PMID:15618422; IPI with BPM3 PMID:21798944; IPI with BPM3 PMID:32612234
- IAA10: enables, IPI with IAA10 PMID:21734647; IPI with IAA10 PMID:21798944; IPI with IAA10 PMID:32612234
- PIN8: enables, IDA PMID:35768502
- C4H: enables, IPI with C4H PMID:23175744
- PHYB (phytochrome B): enables, IPI with PHYB PMID:15273290; IPI with PHYB PMID:19286967; IEA
- ARC5: enables, IDA PMID:20179140
- BPM1: enables, IPI with BPM1 PMID:15618422
- OST1: enables, IPI with OST1 PMID:19955427; IPI with OST1 PMID:22908257
- MINE1: enables, IPI with MINE1 (occurs in chloroplast) PMID:16146521
- PYL3: enables, IPI with PYL3 PMID:22579247
- MYBR1: enables, IPI with MYBR1 PMID:32612234
- DOG1: enables, IPI with DOG1 PMID:32612234
- KT2/3: enables, IPI with KT2/3 PMID:12678562; IPI with KT2/3 PMID:15299147; IPI with KT2/3 PMID:17085433
- TOC33: enables, IPI with TOC33 PMID:12869544; IEA
- KT1: enables, IPI with KT1 PMID:12678562; IPI with KT1 PMID:15299147; IPI with KT1 PMID:9218788
- TOC34: enables, IPI with TOC34 PMID:18400179; IEA

Genes annotated directly: enables, ISS (6):
- EIR1 (Auxin efflux carrier family protein)
- OEP37 (chloroplast outer envelope protein 37)
- PIN4 (Auxin efflux carrier family protein)
- PIN5 (Auxin efflux carrier family protein)
- PIN6 (Auxin efflux carrier family protein)
- PIN7 (Auxin efflux carrier family protein)

Genes annotated directly: enables, IBA (4):
- AT1G30820 (CTP synthase family protein)
- AT2G34890 (CTP synthase family protein)
- AT4G02120 (CTP synthase family protein)
- emb2742 (CTP synthase family protein)

Genes annotated directly: enables, IEA (9):
- AGL26 (tRNA (cytidine(34)-2'-O)-methyltransferase)
- AT1G78010 (tRNA modification GTPase)
- AT3G46210 (Ribosomal protein S5 domain 2-like superfamily protein)
- AT4G29630 (Cytidine/deoxycytidylate deaminase family protein)
- DXPS1 (1-deoxy-D-xylulose 5-phosphate synthase 1)
- FTSZ2-1 (Tubulin/FtsZ family protein)
- PHYC (phytochrome C)
- PHYE (phytochrome E)
- SPA2 (SPA1-related 2)

Shown not to apply (1):
- DL3 (dynamin-like 3): enables, IDA PMID:20231465

Further genes annotated to more specific terms (212):
PMD1, DCP5, EIF4B2, LHW, AGL15, bZIP42, BLH1, ABCG11, PYK10, HB-1, AT4G35540, RIP1, MORF6, XT2, ELF4-L2, IMD2, CASP3, AT1G01760, HB21, Lhca5, AT4G29650, AT4G29600, PAR1, EIF4B1, AT4G30260,
HB26, OEP16-3, MYB56, AGL16, FHL, BPC6, AT4G29610, HUB2, AT2G28150, CDA1, AT3G61950, HB23, ZFHD1, AT1G02410, TGA9, AT4G29580, AT1G67930, AT1G32580, PANC, CCR3, HB32, AT3G58610, GSA1, AT3G63480, ELF4-L1,
SEOR1, TGA10, CKI1, MES16, SULA, PSAT, FT1, TRB3, LIN2, HSF A4A, VCR, DMS11, WIP1, HB28, MORF9, PYL7, PYL10, AT5G10150, AT1G05577, RSR4, HB5, CASP4, ADC2, LRP1, DCP5-L,
MGE1, QS, PYL4, CSLC5, AT1G26540, ELF4-L3, CSLC6, AGL24, POB1, GR-RBP5, BPC4, PRMT4A, FHY1, AT4G30790, AT4G30000, VCS, ELF4-L4, AT4G11570, AT1G36390, RCAR3, WIH1, BZIP24, HB22, TRB2, bZIP58,
CCR2, ARC6, MORF2, JKD, SPL7, AT3G46110, AT5G37740, GSH2, DUF5, PYL13, STM, HB25, CCR1, CASP5, CASP1, MIF3, OEP16-1, JAZ10, HB30, DMS3, PYL11, ELF4, NBP35, AT4G38900, LFY,
FBH3, CSLC04, SEOa, AT5G11980, HB34, LRB1, AT2G18840, HB31, THI1, AT1G09060, MIF2, NAC6, TIC21, TSBtype2, AT4G24840, CR4, EMB1241, HB24, ADC1, CCR4, ANNAT1, bZIP, CASP2, PDK, MIF1,
CM2, DCP2, FRI, AT2G33550, AT5G59790, AT4G26670, ZWI, RCAR1, ADH1, CBL, PRK, REF6, AT1G31500, ATS1, NAC101, EXT-like, SUF4, WIP2, AT4G20930, AT4G29640, NAD-ME1, EMB1075, MNP, CR88, AR192,
FWA, AT2G46810, BIO1, HB33, AT2G33520, PDE320, TRB1, LYK5, CM1, HB27, DUF7, ATOEP16-2, GPDHp, AT3G03890, HB-2, AT3G13672, CSLC12, AT4G29570, ATOEP16-4, ABCG9, PRMT4B, AT1G73430, ATCSLC08, PRD1, GSA2,
PYL12, AT4G29620, C2, CEV1, DCP1, CM3, AT4G38710, BZIP9, PYL6, EDS1, PTL, NAD-ME2

GO term: identical protein binding
Binding to an identical protein or proteins.
Identifier: GO:0042802
Synonyms: isoform-specific homophilic binding
Parent terms: is a protein binding
Child terms with annotated genes: protein homodimerization activity (265)
